KYSE-150
Homo sapiens, Harmonizome dataset COSMIC Cell Line Gene Mutation Profiles

Human esophageal squamous cell carcinoma cell line; established from the poorly differentiated esophageal squamous cell carcinoma resected from upper (cervical) esophagus of a 49-year-old Japanese woman after receiving radiotherapy. (BRENDA Tissue and Enzyme Source Ontology, BTO_0002427)

Set type: cell line
Association: gene-cell line associations by mutation of gene in cell line
Measurement: gene mutation by data aggregation

Genes (1049):
ANKMY1, ARHGAP31, CHIT1, MACF1, KIF12, HLA-C, MAP10, TSPAN18, RIMS2, TPRA1, RGL4, ACAP2, ISM1, MAMDC4, MMRN1, OR14I1, SLC39A8, ZNF780A, ACAN, MAPK10, PDCD2L, HEATR6, ADAMTS19, TMPRSS11F, DAB2,
RYR2, CROCC, NFS1, RIN3, FYRD1, SCAP, NLRP12, COL9A2, TRADD, ABCB1, SYT6, MLH3, RNF222, PSTPIP1, IL23R, ENC1, SASS6, TFAP2A, LY75, SMARCA4, TNS1, NBEA, UBR5, PDZD8, ZZEF1,
UGT1A3, KRT8, MYO6, ABCA6, SLITRK3, GPR84, OR4F6, DENND1B, IL21R, PLA2G4C, PCDHB12, NEO1, ZSCAN5A, SEPTIN8, CHRNB1, B3GNT3, ST3GAL2, SYBU, KPNA3, PLD2, TIAL1, SLX4, IL33, ADRA2A, PCDHB11,
EMILIN2, SLC46A1, TRPM2, SLITRK1, THSD7A, MUC5AC, TAS1R3, TMC3, REV3L, MAPK8IP3, CNTRL, ZDHHC11, MPDZ, PCDHAC2, MED29, LILRA1, ZNF160, ZRANB3, OCA2, EIF2S2, OSBPL2, OR51B4, SNX19, LILRB2, NME8,
TIAM2, FYCO1, CWC22, COPZ2, SCEL, RUFY1, SNRK, ZFHX4, SLC12A1, SHMT2, UNKL, DNAH5, SYNE3, TTBK1, RNASEH2B, RIPK3, NSD1, ATN1, TLE1, FYB1, TJP2, FOLH1, SPAG9, DTNBP1, PMS1,
USH2A, FCRL4, CAB39L, G6PC2, RAC1, DCDC1, TTLL2, RPS12P22, PAK3, R3HDM1, DCT, NRIP1, NEFM, FRY, TUBGCP5, OR8D4, GABARAPL3, SV2B, FCHSD2, TGS1, ELN, PIWIL3, PHYKPL, SGCZ, SYNE1,
MMP24, NECAP1, GAPVD1, LRP6, ATP13A2, MAN2B2, SYNRG, NDFIP2, SPEM1, DLGAP2, MRM1, ARL8B, C6, SFMBT2, TTN, DSCAM, HOXD13, MCOLN1, E2F7, IKBKB, EYA1, NDN, TECPR1, USP38, ADAM18,
RINT1, TTC6, ZNF117, PKD1L3, KLHL25, OR4K14, ATR, KDM4A, PELO, KCTD8, ABCF3, DNAH2, HEXA, FARP2, TSEN2, EHD4, CRYGS, LHFPL6, IRAK4, CPQ, STOX2, POLR3B, MYADM, AHNAK, NACC1,
VARS2, CRYBB2, ZCCHC12, UGT2B11, CRNN, TCERG1, AARS1, TRPV6, PAN3, ETV3, RANBP2, HSD17B1, GOLGA3, NUTM2F, DNAH17, HFM1, CDK5RAP1, HSPA9, CDK14, ADGRG4, SYT9, ZIC1, B4GALT6, WNK1, CC2D1A,
MMP3, UROC1, SKOR1, NWD1, PRICKLE2, PDIA6, FUS, RYR1, SMG9, TMC6, NRXN3, DPPA4, NPC1L1, ACKR3, SMAD4, KRT3, NBEAL2, DPY19L3, PCMTD1, HRNR, PAPPA, KCNK9, CDK2AP1, SMARCA1, NPBWR1,
MROH2A, MUC4, PNPLA7, DQX1, A2M, VPS13B, MTA1, CEP170, OXSM, AMZ1, SMG7, TPSG1, MPHOSPH8, ARID3A, FILIP1, HAO1, KCNV2, ZSCAN10, DDI1, ATM, EDC3, PRR11, PPIG, NOD1, MRTO4,
NUP188, OR5B21, ROBO4, SSRP1, TRIM50, KIAA0825, DOCK10, CCAR2, MYOM3, MTA3, FKBP15, CTNND2, LATS1, MYOT, SMG1, ATP7B, ENTPD4, LRRK1, CATSPERG, ZNF574, ERP29, LCT, EPRS1, RPS6KA2, RANBP10,
LAMA1, ZNF189, TNFSF12, ZNF76, BMP10, FLG2, UTP20, CCDC38, KMT2C, ZNF679, LRRC38, NR4A3, TM9SF4, OR2C3, DNAJC21, PSMF1, ZNF546, ZNF534, FOXJ2, MERTK, MARCHF4, REG1A, AKR1C2, DNHD1, KRT7,
MUC20, RELB, MFSD6, ATP8B3, UTP14A, LSM14B, OR10G9, RGS7BP, OCLN, GPR179, CLCNKB, KRT84, ZNF804B, PIAS3, RXFP1, TCF12, LPAR6, SYTL2, RNF182, ACSF3, THBS1, EML3, LRP1B, CDC40, SPATA31D4,
BDH1, MYLK, PANX3, TRRAP, OPTC, ATXN1, HK3, ERN2, CNOT6, SERINC4, FCGBP, TG, UBXN10, PLAG1, TBCD, ASAP1, SEC31A, ANKK1, PRKN, IKZF1, NLRP4, RAD51AP2, ACTG2, PROM1, KRTAP10-2,
WDR43, MARVELD2, PRRC2C, ADGRB2, HEMGN, AHNAK2, GJB2, LCE6A, ADAM33, NLRP10, GALNTL6, MRPL15, FAM114A1, HEPHL1, IGFL1, ARHGAP24, UCMA, TFAP2D, GPX7, MAGEC1, SEMA4D, SIPA1L3, TRIM28, NHS, SSTR2,
KDM6B, HOXC12, IFT57, GP2, ABCC6, ENO2, C5, SOX5, INHBC, ABTB3, ADAMTS15, DBF4B, WDR44, ZFYVE27, LRRC63, POLE3, CIITA, EML6, ZFP82, NAGLU, ZNF382, PCDH19, OR51S1, GBE1, MYO5C,
WNK2, SH2D2A, RARS1, ZNF540, ADGRA1, IMPG1, OR11L1, TAF4B, DGKQ, CACNA1S, NUBPL, BTK, RYR3, DPP6, UBTF, OR2T11, P3H1, NXF3, CACHD1, PCSK4, TRIM42, HLX, ZNF84, OTOL1, CRAT,
AMBRA1, PRC1, EPHB2, MINDY4, CASP12, SORBS3, DGKB, PLEKHG2, OBP2A, IFT140, SLC6A19, IDO1, PCDH15, IGF2R, VWA5B2, NCAN, UNC5A, GALNT3, SPARCL1, ESRRB, IFT74, ABCA4, TMEM87B, PPCDC, ZNF423,
ASB15, FRMD4B, CFAP44, UBE2S, SPATA20, KRTAP10-12, KDM2A, DLST, MYH1, MDGA1, ZNF366, IQCF1, ANKHD1, LYPD6, PDLIM3, LRIG1, OR4A15, KANK4, SHCBP1L, RBM45, ATAD5, MYBPC1, AKAP10, PIP5K1A, FLT1,
NIBAN3, GABBR1, OR1I1, FXR1, RASGRF2, OR2M3, OSMR, ARHGAP32, SAMD4B, ZNF721, ZNF724, MYH9, JMJD8, PLAGL2, FSD1, GRM6, NTRK1, GRIN2D, SHISA6, ARHGAP44, GLIS3, ABCC10, CIC, PRF1, PALD1,
MTMR7, MYCBP2, AASDH, LENG8, GCLC, FPGS, TMEM168, TAF1, CREB5, MAN2C1, BZW1, HDAC6, NCBP1, PIK3AP1, NELFE, CCDC106, SACS, KLB, LILRA5, HYDIN, LRRC53, GPM6B, RPF2, NDST4, CCL2,
ANKS1B, ABCB8, NNT, USP35, RABEP2, ADGRF3, GGT5, VPS37C, RPS23, FRAS1, RAPGEF6, COBL, MEOX1, SSBP3, DISP1, SMOX, PRUNE2, COL11A2, DNAH7, LRRC57, MRAP, KIF17, ACVR1B, OR10J1, HSPA14,
NSD2, ASPM, ANKRD24, TUBA3D, DGKG, PCDHGA10, KRT72, DNAH14, PDCD1LG2, NWD2, PC, MAP3K15, OR6K6, ACAP3, PKHD1L1, HCN1, SACK1G, PKD1L2, NOS1, FAM161B, SF1, TRAT1, KDR, ALOXE3, VRTN,
AIM2, CACNA1I, HS3ST5, NTSR1, CHRM4, EEF1D, CEMIP2, KCNH6, FAT3, MDN1, PRRC2B, FOXG1, ADAMTS6, DRC11, ZFAT, GBP3, GLRA2, LRRK2, STYK1, GPR148, PXDNL, MROH2B, SLC22A14, GPC2, MAP1A,
PARP4, SLC10A5, ATF7IP, MAP9, GPR37, OR9G1, OCSTAMP, MUC19, RELN, FGF5, KHDRBS2, ARHGEF40, SPAG17, CCDC82, CD177, SASH1, PKD1, NRSN2, OTULIN, PLEKHA5, TEK, SEC14L5, NF1, MARK2, RPL10A,
DNAH6, SEC24C, CHKB, SLFN5, PCDHA5, PDGFRA, EIF2B3, DLG1, AXDND1, CLSTN2, FAM124A, MAP3K21, SLC71A1, DNAH11, SLC4A1AP, TMEM37, SPATA2, OR8B8, MAP3K19, TMEM100, ACACB, DOCK7, COL18A1, MATCAP2, TDRD12,
KLHL26, SLC16A3, CCDC88C, FNBP1, HJURP, SLC1A7, MRPL12, HOOK3, ERVW-1, COL24A1, ATG2B, CLCN1, SLC11A1, EXOC3L1, ZNF583, NCAM2, CDKAL1, ZFYVE9, ZNF879, APBB3, UMODL1, GUCY2C, EPHA7, TAAR2, VDR,
VIL1, SLC9B1, TRO, SEMA4F, BMP4, ARPP21, ZNF605, WASHC5, VSIG4, SIPA1L2, DDX42, NLRX1, ARHGDIG, ZNF91, SIPA1L1, LRRC4, FCRL6, FGGY, CCR6, MKRN3, OTOGL, ACP2, ACAA1, CCDC138, TAAR6,
OR2AG1, KHK, TTLL11, CPA3, UCHL5, FGD5, ARFGEF3, ABCC2, KANSL1, LDLRAP1, MAPKBP1, DCAF12L1, DNAH10, PCNT, PRAMEF2, RNF111, XPC, CATSPERD, UNC93A, KCNB2, RGPD4, TAF1B, KLF12, TUBA3C, GCK,
MN1, STARD13, SEC24A, PPP1R3A, CARD11, OR6B1, EPX, RABGAP1, OR1N1, PTPN5, TTC38, MATN4, ZNF507, ZNF573, IGSF10, ZC3H12D, SYCP1, PCDHGB6, HRG, MRTFB, ADH4, FAM47B, POU3F4, CYP4F3, PCDHB8,
KLHL18, FBXL8, FBXO10, NPNT, BSN, PPP1R3C, BRD3, SIMC1, HERC2, MGAT5, ADAMTS7, TDRD6, RNF180, INTS11, PFKM, BACE1, INTS9, THAP9, KCNC3, KRT6A, CEACAM8, RAB6A, LRRN4, SYT3, SMS,
ACOT8, MYBPC3, ALPG, IL36R, DNAI2, ARAP2, EEPD1, SATL1, B3GALNT2, FAT2, SLIT1, PCID2, DUOX1, OBSCN, KLHDC7A, PER2, MYOM2, RECQL, TNS3, POSTN, PRR14L, ZNF470, KREMEN1, ALDH1A2, TMCO4,
ZSCAN25, CACNA1A, COL3A1, MAGEE2, ZNF273, FARP1, PPP1R9A, OLFM1, KIF4A, DAPK1, TBX21, APP, OPTN, TMEM132B, SLC2A9, PCDHB7, USP20, SPIDR, NPDC1, MAP4K2, FAT4, TOPORS, BIRC7, GPRC6A, USP36,
PRAMEF1, ARID2, ZNF568, EPYC, ERBB3, PRKCI, FKBP14, NTNG2, SUZ12, KLK6, CEL, ACSS3, OR5K1, IFT38, CDH23, POLG, INPP5B, ZNF417, NDUFS4, SLC9C1, TRIP10, RPAP1, HTT, PCDHB15, PTPRK,
USP37, SHISA4, KCNJ12, BARHL1, SPATA31D1, LYSMD3, TUBB8, BIVM, FERMT3, CYP2J2, CTAGE9, HEATR5A, RIF1, BTBD8, ALDH3B2, RHBDD1, PLEC, ANKEF1, FAS, MCHR2, DOCK5, ANKRD17, CASP8, DIP2C, ADAMTS18,
CHKA, MYH4, PCDH18, AHR, SLC5A8, LRIG3, HTATSF1, DNM3, THOC3, PARD6A, PEX12, CSMD3, GPC5, PPFIA4, SLC41A2, TCHH, ZEB2, KPNA6, MCM3AP, RUFY4, SPHKAP, CACNB2, GALNT16, SEMA5B, NR6A1,
XKR4, TPR, PELP1, POLE, MUC5B, RRP1, FCGR3A, PAFAH1B1, ANKRD36C, LGALS9C, OR2L2, ANOS1, AKR7A3, SFRP4, AGAP2, MAST2, CRIPAK, CTCFL, CIT, SOX4, KIF3A, ANKHD1-EIF4EBP3, PEX5, ROBO3, CTU2,
CCDC13, TENM4, SLC38A10, YJU2, GPR63, OSGEP, CD40, LARGE1, SPDYE3, TIPARP, OR6K3, ZBTB26, PCGF1, OR51I2, FANCB, ATP13A1, OTOA, CSMD1, CEP126, NOD2, SACK1D, DSCAML1, TSTD2, COL16A1, UNC5D,
STAT4, DCHS2, MASP1, NADK, DPP4, MYO16, HPR, ADGRG3, NRBP1, INTU, SPAG6, CHD6, TP53, ALKBH8, CATSPERT, ASB11, TMEM232, CHRDL1, ZNF415, CALCB, SNRPN, ITGA4, CPS1, BAHCC1, OR8A1,
CYP2C9, ZNF750, FUBP1, GABRA4, ITPR1, SDR39U1, CSMD2, SGO2, MYH13, MYRIP, OR2H2, XIRP2, FAM170A, PTPRB, KIF26B, CLOCK, FOXN4, KRT74, SZT2, TNFSF8, PREPL, ZNF528, ZNF365, MDC1, IMMT,
RP1L1, INO80D, FAIM, CLMN, ULBP1, ALG2, MRM2, MTNR1B, KCNA5, FREM1, NR1H4, DOP1A, ADAMTSL2, CDK13, FCRL5, SLITRK6, RNF152, GCNT2, VPS41, DST, ARHGEF1, CCDC22, CDC123, ABCB5
